Cell type: Cm, Heart
Species: Mus musculus
Database: singleCellBase
Papers: A cellular atlas of Pitx2- dependent cardiac development
Tissue: Heart

Markers, PMID 31201182 (1):
Top2a
